Organism: Homo sapiens
Source: miEAA, NPInter precursor

microRNAs (3):
- hsa-mir-222
- hsa-mir-6766
- hsa-mir-6807

microRNA set: NONHSAG052771
